INPP5J
Homo sapiens, miEAA, miRTarBase mature

microRNAs (3):
hsa-miR-26b-5p hsa-miR-346 hsa-miR-3127-5p
